superior mesenteric artery
Homo sapiens, Harmonizome dataset TISSUES Text-mining Tissue Protein Expression Evidence Scores

Origin: abdominal aorta; branches, inferior pancreaticoduodenal, jejunal, ileal, ileocolic, right colic, and middle colic arteries; distribution: small intestine, proximal half of colon. (BRENDA Tissue and Enzyme Source Ontology, BTO_0002303)

Set type: tissue
Association: protein-tissue associations from automated text-mining of biomedical literature
Measurement: association by text-mining

Genes (140):
MPO, SOD2, SELP, GCG, ICAM1, AAAS, CTSD, ALB, TNF, NOS3, KNG1, RBM46, GOT2, HMOX1, IL6, INS, FKBP14, CALCA, SST, DHX9, BATF2, GOT1, CASP3, NPY, CAT,
HBEGF, IL1B, EDN1, CGA, TAC1, MLX, PTGIS, PLAT, ATP5F1D, PPP1R14A, REN, NOS2, GPX5, GPX4, SELE, GPX1, ADM, ADRA1A, EDNRA, GLP2R, ACE, IL10, DNTT, CRP, F2RL1,
SMS, CCK, AVP, AMBP, BAX, GSTO2, MYLK, PNMA1, PGF, NCBP3, GJA5, PYY, VIP, ADRA1B, ADO, SERPINC1, CSN3, AIRE, SCUBE1, LBP, AMY2A, EDN3, GUCY2C, NPR1, TBXA2R,
ADAR, PIK3C2A, HDC, NTS, F2, GUSB, GJA1, HSF4, P2RY6, LARS1, LRRC4C, ZFYVE1, ZDHHC23, ESAM, ILK, RPE, CPA3, RDH11, SLC5A11, PPY, PXDN, BCL2L1, NPPA, LRP5, CASP9,
HDX, SERPING1, IGLL1, MYL12A, CNR1, MYO1A, HMGB1, ALPG, ALPL, ALPP, RCHY1, CXCL1, ARHGEF12, CEP290, CCL2, ACAP3, GIP, TH, NFE2L2, LCA10, GRP, ITGAM, NCOA1, EEF2K, GGT1,
HES2, CASP6, PCLAF, P2RX2, NGF, ODC1, ACP3, HIF3A, DUOXA1, TBXAS1, DBH, GGT2P, C5AR1, SFTPD, HAS1
